Gene set: regulation of anterior/posterior axon guidance (GO:1905486)
Species: Caenorhabditis elegans
Database: WormEnrichr library Coexpression Predicted GO Biological Process 2018
Set type: genes predicted for the term from their co-expression with genes already linked to it

Genes (162):
pha-4, exc-7, dlk-1, apa-2, asd-2, ttx-1, unc-7, unc-73, F47G4.4, hif-1, sem-4, ldb-1, egl-30, egl-19, dgk-1, mab-9, zfp-1, fmi-1, ptl-1, ace-2, dma-1, unc-5, tbx-2, ceh-14, plc-1,
camt-1, unc-36, pry-1, egl-15, acy-1, unc-41, unc-6, B0198.3, abts-3, syd-2, hlh-30, vab-3, gbb-1, sad-1, zag-1, haly-1, cmk-1, dyc-1, ceh-6, cpna-5, tax-6, tpa-1, C17H11.6, egl-2, unc-80,
unc-18, nhr-3, hlb-1, unc-79, cka-2, lin-17, slo-1, unc-44, gid-2, zfh-2, unc-43, kin-29, exc-5, unc-49, bug-1, aat-5, lrch-1, gpa-7, unc-86, unc-83, F10E7.9, sdn-1, clip-1, dyf-1, unc-64,
C56G2.4, hda-4, cfi-1, che-12, mapk-15, unc-53, daf-19, shn-1, efn-2, cdk-14, jac-1, unc-104, che-2, aex-3, egl-10, unc-14, unc-10, F21D12.3, aat-3, ftt-2, deb-1, twf-2, ddr-1, ikb-1, klc-2,
madd-4, pat-4, frm-3, mig-10, rei-2, hst-3.2, lin-14, lgc-39, mrp-1, ceh-22, marc-5, ast-1, unc-9, nlg-1, F43B10.1, pbo-6, olrn-1, unc-2, egl-44, dep-1, dpy-23, ptp-3, lin-2, unc-115, unc-3,
stn-1, lin-59, unc-70, mks-3, toca-1, syd-1, snf-11, jnk-1, atgp-1, svh-5, tlp-1, kin-2, rrc-1, sup-12, unc-13, jph-1, cgef-1, jmjd-3.1, acy-3, syg-2, Y67D8C.9, spc-1, lad-2, trp-2, soc-2,
sfrp-1, syg-1, plx-2, sup-37, unc-103, sma-9, madd-2, tmc-1, ZC190.4, egl-8, tbc-16, zoo-1
